STAT2 (signal transducer and activator of transcription 2)
Homo sapiens, ChEA3 tissue library, other lower GI

Content: genes co-expressed with the factor in samples of this tissue

Co-expressed genes (300):
ADAR, SEC24C, COPA, WASH5P, KDM2A, RAF1, ACIN1, NEK9, ZBTB40, ARHGEF7, DDX42, TRPC4AP, TRAPPC10, EXT2, UBE2Z, CASC3, CMTR1, BLTP2, GCN1, CTDSP2, PLCG1, MAP3K12, DCAF8, ASXL1, INTS3,
CALCOCO1, PTPRM, PAN2, SNX1, JAK1, MAU2, PRPF8, YEATS2, XPO7, KHNYN, DIDO1, CELF1, GPR107, UBE3C, GTPBP2, ADCY7, ADD1, TRANK1, CYFIP1, GIT2, TBC1D3P5, HTT, GANAB, MTMR3, TXNDC5,
QRICH1, AREL1, FKBP15, SSH1, MYOF, HECTD4, NUP98, SNX19, KDM3B, MTOR, STAT5B, LAMB1, ATXN1L, FAM86MP, HERC2P2, TRIO, IKBKB, ANKFY1, SRRM2, CAP1, A2M, CTTN, IGF2R, LDB1, CAPN2,
ERGIC1, SUN1, SLC35E2B, HDLBP, PSAP, USP22, CHTF8, KMT2D, CUL4A, DLST, COPG1, CDC42SE1, HSPA8, SEC31A, SRPRA, RBM33, ABCC1, GABBR1, KANSL3, ADPGK, IST1, NPIPA1, SPARC, PPP4R1, TSC1,
ATP8B2, MARF1, KDM5C, VIM, BTN3A1, MAST2, DENND5A, ENTPD4, ACLY, TMEM43, MAPK1, PIGG, OSBP, ATP2A2, ECPAS, TRRAP, BCL2L2, SEC24D, ZC3H7B, NFE2L1, POLR1A, CICP3, ARHGEF11, ANKRD52, HGSNAT,
FBXO7, SYNGAP1, UBR4, ARHGAP21, DOCK1, MTA2, COPB2, DDB1, CALML6, PTPRS, SIN3B, CTSB, GNB1, TATDN2, ZNF532, SPTAN1, NOP9, RPN2, MAP4, ADAM33, RIPK1, ZNF740, TMEM248, ARHGEF17, LARP1,
NCSTN, COL6A3, KIF13A, ZNF862, LPCAT1, EDEM1, SMARCD1, AC093162.5, EP400, SENP3, PARP6, ACACA, LAMC1, MMS19, STK36, FYCO1, MCM3AP, WDR11, ARCN1, MKRN1, MSN, ACTG1, FAM219A, ELP1, SIN3A,
SMCR8, EPG5, PRRC2B, HIF1AN, SEC31B, BTN2A1, GOLGA2P3Y, HNRNPL, ZNF384, CTNND1, CPSF7, PARP4, FAM156A, MYO1E, EEF1A1, MBTPS1, MARCKSL1P1, DDX39B, PCDHGC5, WDR6, NCOA5, ATG16L1, MCFD2, ATP2B4, EIF2AK1,
TPD52L2, EP300, ADAMTS2, TGFBR2, PIP5K1A, LENG8, STT3A, MMP14, POGK, SNX33, ZFYVE26, DENND4B, GOLGA3, TRIM25, MAP3K4, CAMSAP1, TBC1D2B, YWHAH, RP11-690I21.1, PI4KA, IQGAP1, MAML1, SETD5, CNOT12, WNK1,
IGF1R, RTL6, WDR37, VEGFA, NPC1, ZNF592, HNRNPUL2-BSCL2, POLG, KCTD20, KLC1, HUWE1, ISY1-RAB43, NSUN2, HMGXB3, TBC1D20, SARAF, SEPTIN8, CCAR2, EEF2, OXSR1, PHC1, KIDINS220, DNAAF9, BSDC1, ADCY3,
TFDP1, TENT4A, SENP3-EIF4A1, SH2B2, RBM5, MADD, SUGP2, AC006449.1, AC006449.2, AC138969.4, NRROS, SF3B3, DDX23, SH3PXD2A, ASAP3, ZMIZ1, MAPK14, GPBP1L1, DCAF12, CRKL, FMNL3, TSSK5P, SNRNP200, COL4A2, NR2C2,
GTF2IP4, MATCAP1, ESYT1, DYNC1H1, AC009336.19, AC000078.5, CHD8, ZNF251, ARNT, GRB10, UBC, CNOT1, TREML1, AP2B1, VCL, MYH9, ZDHHC5, ADNP, AMFR, CDS2, EGFR, RANBP10, EIF4G3, AHNAK, CSRNP2
